# pulmonary hypertension

Organism: Homo sapiens
Source: Rat Genome Database disease ontology annotations
Evidence codes: EXP inferred from experiment; IAGP association of genotype and phenotype; IDA direct assay; IEP expression pattern; IGI genetic interaction; IMP mutant phenotype; ISO sequence orthology; ISS sequence or structural similarity

A hypertension characterized by an increase of blood pressure in the pulmonary artery, pulmonary vein or pulmonary capillaries.

Genes annotated directly (222):
- ABCA3: EXP from CTD PMID:26780485
- ACE: EXP from CTD PMID:12359135
- ACE2: EXP from CTD PMID:31931441 | treatment, IMP PMID:25225206
- ACKR5 (atypical chemokine receptor 5): ISO PMID:12622928
- ACVRL1: EXP from CTD PMID:26540443; ISO PMID:17392319 | disease progression, IAGP PMID:20056902 | susceptibility, IAGP PMID:14684682
- ADH5: ISO PMID:20431245
- ADIPOQ: ISO PMID:19168697
- ADM: IDA PMID:14718403
- AGER: IEP PMID:21041689
- AGT: ISO PMID:21381494
- AGTR1: onset, IAGP PMID:19332265
- AHR (aryl hydrocarbon receptor): ISO PMID:33836606 | ameliorates, ISO PMID:33836606
- ALAS1: ISO PMID:16181105
- ALOX5: EXP from CTD PMID:14726295; IEP PMID:9445303; IGI PMID:31462075; 2 more | treatment, ISO PMID:31462075
- ALOX5AP: IEP PMID:9445303; ISO PMID:8647941
- ANGPT1: ISO PMID:18073453
- ANGPT2: ISO PMID:19712575
- APLN: IEP PMID:16263185
- ARG2: EXP from CTD PMID:24951775
- ATP2A2: ISO PMID:27144451 | treatment, IDA PMID:23804254
- ATP5F1A: treatment, ISO PMID:21396162
- ATP5PF: ISO PMID:27916219 | treatment, ISO PMID:27491388
- ATP7A: EXP from CTD PMID:24614111
- BCL2 (BCL2 apoptosis regulator): ISO PMID:18441466
- BCL2L1: treatment, ISO PMID:22559233
- BDKRB2: ISO PMID:15878794
- BIRC5 (baculoviral IAP repeat containing 5): IEP PMID:15931388; ISO PMID:15931388
- BMPR1A: IEP PMID:19324947
- BMPR1B: IEP PMID:19324947
- BMPR2: EXP from CTD PMID:11590841; IAGP PMID:15775752; IAGP PMID:20002458; 6 more | disease progression, IAGP PMID:19785764 | treatment, IDA PMID:21737550
- BRD4: EXP from CTD PMID:26224795
- CA9: EXP from CTD PMID:20110409
- CALCA: EXP from CTD PMID:1357980
- CASR: ISO PMID:22730443
- CAV1: IEP PMID:17470567; ISO PMID:15353500 | treatment, ISO PMID:23538027
- CAVIN1 (caveolae associated protein 1): ISS from MouseDO
- CBLN2: EXP from CTD PMID:23502781
- CCL1: EXP from CTD PMID:22507635
- CCL2: EXP from CTD PMID:15302794; ISO PMID:19087668; ISO PMID:9605182
- CCL5: IEP PMID:19932032
- CCN2: ISO PMID:19234054
- CD209: IEP PMID:17107989
- CD28: IEP PMID:19075187
- CD40: treatment, ISO PMID:25998782
- CD40LG: EXP from CTD PMID:15302794; ISO PMID:25998782
- CD86: IEP PMID:19693657
- CDH5: ISO PMID:25593290
- CDKN1A: treatment, ISO PMID:24334871; ISO PMID:24412385
- CDKN1B: treatment, ISO PMID:22383500
- CLU: ISO PMID:25069740
- COL1A1: treatment, ISO PMID:25867313
- COL4A1: treatment, ISO PMID:25867313
- CRP: IEP PMID:22333502
- CSF3: IDA PMID:12524378 | treatment, IDA PMID:17186992
- CTNND1: treatment, ISO PMID:25593290
- CX3CL1: IEP PMID:19948918; IEP PMID:20869263; ISO PMID:18630689
- CX3CR1: IAGP PMID:16584113; ISO PMID:17182651
- CXCL8: EXP from CTD PMID:15302794
- CXCR4: treatment, ISO PMID:21294880
- CYBA: ISO PMID:18424632; ISO PMID:18952568
- CYBB: ISO PMID:18952568 | treatment, ISO PMID:18424632
- CYP1A1: ISO PMID:28956952
- CYP2J2: IDA PMID:20118222
- CYSLTR1: treatment, ISO PMID:12910720
- DHPS: ameliorates, ISO PMID:38261723
- DLL4: ISO PMID:34739767
- DOHH: ISO PMID:38261723
- ECE1: ISO PMID:18767389
- EDN1: EXP from CTD PMID:12391278; IEP PMID:20498147; IEP PMID:20890431; 2 more
- EDN2: IEP PMID:10598486
- EDNRA: IEP PMID:20562228; IMP PMID:18506008; ISO PMID:15243299; 1 more
- EDNRB: EXP from CTD PMID:15927975; IEP PMID:20562228; ISO PMID:15243299; 1 more
- EGFR: IEP PMID:21492463; ISO PMID:12896876
- EGR1: IEP PMID:20889906; ISO PMID:18599502; ISO PMID:20023177; 2 more
- EIF2AK4: EXP from CTD PMID:24292273
- EIF5A: ISO PMID:38261723
- ENG: ISO PMID:20042709
- EPAS1: IAGP PMID:18650473; ISO PMID:16215633
- EPHX2: ISO PMID:19226702
- EPO (erythropoietin): treatment, IDA PMID:22559233
- ESR1: IEP PMID:20081107
- ESR2: ISO PMID:21700911
- F5: IAGP PMID:20182352
- FBLN5: EXP from CTD PMID:12189163
- FGF2: IEP PMID:19197140; ISO PMID:19197140
- FGFR1: ISO PMID:19197140
- FOXO1: EXP from CTD PMID:27663689
- GATA4: ISO PMID:21059997
- GATA6: IEP PMID:23583651; ISO PMID:19842842; ISO PMID:23583651
- GBA1 (glucosylceramidase beta 1): EXP from CTD PMID:12359135
- GDF2 (growth differentiation factor 2): EXP from CTD PMID:26801773
- GJA1: ISO PMID:21414209 | treatment, ISO PMID:23321332
- HAS1: ISO PMID:19915162
- HAS2: ISO PMID:19915162
- HAS3: ISO PMID:19915162
- HDAC1: IEP PMID:22711276; ISO PMID:22711276
- HDAC2: IEP PMID:22711276
- HDAC3: IEP PMID:22711276
- HDAC4: IEP PMID:22711276
- HDAC5: IEP PMID:22711276; ISO PMID:22711276
- HEY1: ISO PMID:34739767
- HIF1A: EXP from CTD PMID:20110409; ISO PMID:16215633; ISO PMID:17213961
- HIF3A: ISO PMID:16215633
- HK1: ISO PMID:25767292
- HMGB1: treatment, ISO PMID:25032709
- HMGCR: ISO PMID:12750068
- HMOX1: IDA PMID:20957739; ISO PMID:14970910; ISO PMID:19409105; 1 more
- HP: IEP PMID:19023114; IEP PMID:19703762; IEP PMID:2043024 | treatment, IDA PMID:25656991
- HPGD: IEP PMID:24657469
- HTR1B: ameliorates, ISO PMID:28473438
- HTR2B: EXP from CTD PMID:14659797
- HYAL1 (hyaluronidase 1): ISO PMID:19915162
- HYAL2: ISO PMID:19915162
- ICAM1: IEP PMID:21034646
- ID1: ISO PMID:20522807
- IFNGR1: IEP PMID:20808962
- IL10: disease progression, IEP PMID:20713898
- IL13: IEP PMID:19799786; IEP PMID:21425123
- IL13RA1: IEP PMID:20808962; ISO PMID:20671265
- IL13RA2 (interleukin 13 receptor subunit alpha 2): IEP PMID:20522789
- IL18: ISO PMID:17400729
- IL1B: IEP PMID:20713898; IEP PMID:20808962
- IL1RN: IDA PMID:7946395
- IL23R: IAGP PMID:19918037
- IL33: IEP PMID:29921553
- IL33R: IEP PMID:29921553
- IL4: ISO PMID:20889544
- IL6: ISO PMID:20693255 | ameliorates, ISO PMID:38602915 | disease progression, IEP PMID:20713898
- KCNA5: EXP from CTD PMID:27522126; IAGP PMID:17267549; IEP PMID:17596340; 1 more
- KCNK3: EXP from CTD PMID:30365877 | severity, ISO PMID:31347976
- KCNMA1: EXP from CTD PMID:28090300
- KDM5B: ISO PMID:30172777
- LCN2: IEP PMID:25076856; ISO PMID:25076856
- LEPR: EXP from CTD PMID:30689673
- LOX: EXP from CTD PMID:24614111
- MAPK1: treatment, IDA PMID:25907942
- MAPK3: treatment, IDA PMID:25907942
- MB: disease progression, ISO PMID:23142560
- MFN1: ISO PMID:27422986
- MIF: IEP PMID:18618071
- MIR125A: treatment, ISO PMID:29700287
- MIR145: ISO PMID:35369850
- MIR204: EXP from CTD PMID:26224795
- MIR21: ISO PMID:32402408
- MIR223 (microRNA 223): IEP PMID:26084306 | treatment, ISO PMID:26084306; ISO PMID:30246291; ISO PMID:30507047
- MMP1: ISO PMID:23087098
- MMP9: IEP PMID:16867026; IMP PMID:21063214; ISO PMID:17133179; 1 more | severity, IEP PMID:18355767
- MTOR (mechanistic target of rapamycin kinase): ISO PMID:23470622
- MYC: treatment, ISO PMID:22306243
- NAMPT: IEP PMID:28202489; ISO PMID:28202489 | susceptibility, ISO PMID:28202489
- NFATC2: EXP from CTD PMID:27522126; ISO PMID:17596340
- NOS2: IAGP PMID:16813666; IEP PMID:16456243; IEP PMID:19912632; 1 more | onset, ISO PMID:16113050
- NOS3: EXP from CTD PMID:21144100; IAGP PMID:18953956; IAGP PMID:21144100; 7 more | susceptibility, IAGP PMID:25699607 | treatment, ISO PMID:29151278
- NOTCH1 (notch receptor 1): ameliorates, ISO PMID:34739767
- NOX1: ISO PMID:23706097; ISO PMID:24233492 | ameliorates, ISO PMID:24233492 | treatment, ISO PMID:27401289
- NOX4: ISO PMID:18952568
- NPPA: ISO PMID:2136863
- NPPB: EXP from CTD PMID:20408845; ISO PMID:16936438 | severity, IEP PMID:16893710
- PDE3A: ISO PMID:12466227
- PDE5A: ISO PMID:19881228
- PDGFA: ISO PMID:8447423
- PDGFB: IEP PMID:21819559; ISO PMID:22523431; ISO PMID:8447423
- PDIA3: ISO PMID:23315792
- PECAM1: treatment, ISO PMID:22559233
- PGF: IEP PMID:20040765; IEP PMID:20195855
- PRKG1: EXP from CTD PMID:21351102
- PTGDR: IEP PMID:31917615 | ameliorates, ISO PMID:31917615
- PTGIS: IEP PMID:32673988 | susceptibility, ISO PMID:10359560 | treatment, IMP PMID:12019369; ISO PMID:15684702
- PTGS2: ISO PMID:18542928; ISO PMID:19577709
- PTK2: IAGP PMID:16244766
- RAMP2: ISO PMID:17437045
- RELA: ISO PMID:17934115; ISO PMID:30172777
- RHOA: ISO PMID:16322374; ISO PMID:18091588
- RYR1: ISO PMID:24692174
- RYR2: ISO PMID:22962011
- RYR3: ISO PMID:24692174
- SERPINA1: IEP PMID:17444595; ISO PMID:1836309
- SERPINE1: IAGP PMID:20300292; IEP PMID:18337154 | treatment, ISO PMID:27115515
- SLC1A5: IEP PMID:23794090
- SLC2A4: ISO PMID:19043358
- SLC31A1: EXP from CTD PMID:24614111
- SLC6A4: EXP from CTD PMID:18506000; IAGP PMID:19886858; IMP PMID:19736308; 4 more | onset, IAGP PMID:16339917 | severity, IAGP PMID:19556740
- SLC8A1: IEP PMID:17192285
- SMAD1 (SMAD family member 1): ISO PMID:17347486; ISO PMID:18367643
- SMAD4: ISO PMID:17347486; ISO PMID:18367643
- SMAD6: ISO PMID:17347486
- SMAD7: ISO PMID:17347486
- SMAD9: ISO PMID:17347486
- SMPD3: treatment, ISO PMID:19088082
- SOD2 (superoxide dismutase 2): EXP from CTD PMID:20110409
- SOX17: ISO PMID:36913491
- STAT3: severity, ISO PMID:38602915
- TAC1: ISO PMID:12662901
- TACR1 (tachykinin receptor 1): ISO PMID:12662901
- TACR2: ISO PMID:12662901
- TEK: IEP PMID:16917117
- TERT: IEP PMID:24376652 | treatment, ISO PMID:24376652
- TGFA (transforming growth factor alpha): EXP from CTD PMID:18424623
- TGFB1: IEP PMID:19324949 | onset, IAGP PMID:18496036
- TGFBR1: ISO PMID:18202349
- TGFBR2: ISO PMID:17392319
- THBD (thrombomodulin): IEP PMID:16784493
- THPO: IEP PMID:12487786
- TLR4: ISO PMID:20205596
- TNC: IEP PMID:16782755; IEP PMID:20528622; ISO PMID:15879421 | severity, ISO PMID:19288153
- TNF: EXP from CTD PMID:2518282; IEP PMID:16899829; IEP PMID:9628235; 1 more
- TOP2A: ISO PMID:32886110 | disease progression, ISO PMID:38890390
- TP53: treatment, ISO PMID:24334871
- TP53BP1: IEP PMID:24270264
- TPH1: EXP from CTD PMID:18506000 | severity, ISO PMID:17675372
- TPH2: severity, ISO PMID:17675372
- TRPC3: IEP PMID:15358862
- TRPC6: IEP PMID:15358862
- TRPV4: ISO PMID:22962011
- TWIST1: treatment, ISO PMID:25593290
- UTS2: ISO PMID:15042392
- VCAM1: ISO PMID:17934115
- VEGFA: ISO PMID:30172777
- VEGFB: IDA PMID:12547729
- VIM: ISO PMID:25593290
- VIP: ISO PMID:22140628
- VWF: IDA PMID:14507115

Shown not to apply (1):
- SLC6A4 : no association, IAGP PMID:16399993

Further genes annotated to more specific terms (105):
IMPA1, HSPA1B, C1QTNF7, ITGAM, KCNH2, SOD3, MAP3K7, FOXF1, MIR221, SARS2, GC, GOT1, MIR23A, APLNR, G6PD, DDAH1, NOTCH2, FGF10, TBX4, MIR143, EIF2AK2, GOT2, IL2, RARB, FBXO32,
TMEM70, GPX3, ITGA5, RFC1, BMP7, ABCC8, TYR, FTO, HLA-DPB1, CDH2, SBDS, IGF1, FBLN2, TOPBP1, PHF6, PPARG, IGF1R, EIF2AK3, IFNG, NOTCH3, TNFSF4, ERG, EGLN1, PCNA, TNFRSF12A,
TRPC4, COMMD8, STRA6, ATP13A3, PDCD4, CPS1, SELENOP, GUCY1A1, CP, FIS1, PTGDR2, KCNN4, HESX1, KMT2A, HSP90AA1, PEX1, MIR675, MFN2, FHIT, TMEM63B, TRIM63, PIK3CA, HSPA1A, LINC01082, PARK7,
DNM1L, ADORA2A, FGFR2, DDIT3, PHIP, SLC39A12, NOG, PTEN, EGLN3, PTGIR, MIR140, VARS2, AXIN2, CTSS, MIR17, CAPNS1, MIR200A, CREB1, NNMT, CDK1, AHSP, SMS, G6PC3, HBB, TPX2,
H19, LOC130064387, PTGER2, PTPRD, ATF4

Identifier: DOID:6432
Synonyms: PHT
Parent terms: is a hypertension; is a lung disease
Child terms with annotated genes: persistent fetal circulation syndrome (6); primary pulmonary hypertension (31); pulmonary venoocclusive disease (10); Pulmonary Arterial Hypertension (95); Dursun Syndrome (1); Pulmonary Edema of Mountaineers (7); HUPRA Syndrome (2); Pulmonary Hypertension, Hypoxia-Induced (20); Pulmonary Hypertension, Chronic Thromboembolic, without Deep Vein Thrombosis (1)
